Organism: Homo sapiens
Source: Harmonizome dataset Phosphosite Textmining Biological Term Annotations
Set type: biological term
Association: protein-biological term associations by occurrence of biological term in abstracts of publications describing phosphosite on protein
Measurement: association by text-mining

Genes (53):
- CREB1 (cAMP responsive element binding protein 1)
- SMAD4 (SMAD family member 4)
- EIF4EBP1 (eukaryotic translation initiation factor 4E binding protein 1)
- PRKAB1 (protein kinase AMP-activated non-catalytic subunit beta 1)
- SNRK (SNF related kinase)
- TBC1D4 (TBC1 domain family member 4)
- PPP1R12A (protein phosphatase 1 regulatory subunit 12A)
- MARK2 (microtubule affinity regulating kinase 2)
- EZR (ezrin)
- FOXO4 (forkhead box O4)
- TSC2 (TSC complex subunit 2)
- STK11 (serine/threonine kinase 11)
- MAP3K5 (mitogen-activated protein kinase kinase kinase 5)
- BRSK2 (BR serine/threonine kinase 2)
- ACACA (acetyl-CoA carboxylase alpha)
- TP53 (tumor protein p53)
- PTEN (phosphatase and tensin homolog)
- VASP (vasodilator stimulated phosphoprotein)
- PRKAA1 (protein kinase AMP-activated catalytic subunit alpha 1)
- PRKCZ (protein kinase C zeta)
- RPS6 (ribosomal protein S6)
- NUAK1 (NUAK family kinase 1)
- CHUK (component of inhibitor of nuclear factor kappa B kinase complex)
- SRC (SRC proto-oncogene, non-receptor tyrosine kinase)
- PRKAA2 (protein kinase AMP-activated catalytic subunit alpha 2)
- PTK2 (protein tyrosine kinase 2)
- STK26 (serine/threonine kinase 26)
- MARK1 (microtubule affinity regulating kinase 1)
- MTOR (mechanistic target of rapamycin kinase)
- ACACB (acetyl-CoA carboxylase beta)
- BRSK1 (BR serine/threonine kinase 1)
- GSK3A (glycogen synthase kinase 3 alpha)
- MAPT (microtubule associated protein tau)
- SIK2 (salt inducible kinase 2)
- SIK3 (SIK family kinase 3)
- SIK1 (salt inducible kinase 1)
- FOXO3 (forkhead box O3)
- PAK1 (p21 (RAC1) activated kinase 1)
- BAD (BCL2 associated agonist of cell death)
- AKT1 (AKT serine/threonine kinase 1)
- JUN (Jun proto-oncogene, AP-1 transcription factor subunit)
- NOS3 (nitric oxide synthase 3)
- CHEK1 (checkpoint kinase 1)
- RPTOR (regulatory associated protein of MTOR complex 1)
- IRS1 (insulin receptor substrate 1)
- BCL2 (BCL2 apoptosis regulator)
- STRADA (STE20 related adaptor alpha)
- MARK3 (microtubule affinity regulating kinase 3)
- FOXO1 (forkhead box O1)
- GSK3B (glycogen synthase kinase 3 beta)
- PXN (paxillin)
- RPS6KB1 (ribosomal protein S6 kinase B1)
- BCL2L1 (BCL2 like 1)

Gene list: lkb1
